Set: Orchitis
Species: Homo sapiens
Database: Harmonizome dataset DISEASES Text-mining Gene-Disease Association Evidence Scores 2025
Set type: disease
Association: gene-disease associations from automated text-mining of biomedical literature
Measurement: association by text-mining

Genes (239):
ACE2, TMPRSS2, IL6, CD4, SYNJ2BP, TNF, IFNG, ZAN, IL1B, CLDN11, AMH, IL10, CD68, CD8A, CRP, TEX11, CCL2, PRL, PRM2, RNASE10, IL1A, PROKR1, IL2, SHBG, DAZ1,
GNRH1, IL17A, AR, PROK2, FOXP3, TEX14, AFP, HSD3B1, IL4, OCLN, ALB, FASLG, PRM1, BPY2, TLR4, GJB6, IFNA1, CXCL8, MFSD6, DDX4, DAZ3, GTSF1L, BSG, CXCL10, OR4F29,
TLR2, KLK3, IFNAR1, TGFB1, BPY2C, BPY2B, AIRE, IFNB1, ACE, DAZ2, VWA7, AGT, STAR, INSL3, CCL3, GJA1, ZMYND15, CRISP2, ACTB, PXDNL, PXDN, CYP17A1, TMPRSS11B, CATSPER1, MEIOB,
TNP1, REN, TMPRSS12, TEX15, CCER1, SHOC1, TLR3, DAZL, FURIN, MEFV, SPAM1, SEMG1, CDY2A, BRCA2, LDHC, POMC, IL18, SRY, EPPIN, KIF21B, SYCE1, FSHB, IFNA2, GOLGA6L6, CTSL,
CD86, TJP1, TSSK6, PTPRC, CRISP1, ITGAX, F2RL1, HEATR9, SYCP3, IL7, TEKT2, FSHR, CD80, PRTN3, SPINK2, AXL, CDY1, C20orf173, AKAP4, CASP1, OR4F16, USP9Y, CYP11A1, ITGAM, REV1,
GAPDH, STAG3, CCR2, CASP3, RASGEF1B, TYRO3, CD163, CYP19A1, GPT, CBY1, ACR, DNAH1, GTPBP1, HSPA4L, ESR1, ZFP30, TLR7, MYD88, LHCGR, INS, ERVW-1, CD209, PHF7, NR5A1, AKAP3,
FHL5, RIMBP3, TESK1, IL22, TNP2, IL13, HOOK1, GAPDHS, FST, FSCN3, IDO1, CCL4, DEFB126, DHRS11, DDX3Y, DMRT1, CCL5, CSF2, TPR, KIF1C, NANOS2, DNTT, ZNF32, ACTL7A, TNFRSF1A,
IRF3, CATSPER4, DRC7, LGALS1, CTLA4, NLRP3, BCL2, MX1, ICAM1, TSSK3, DPP4, NACAD, DAZ4, CSF3, NFKB1, VCAM1, AGTR2, MPO, CASP8, UBQLN3, UTF1, TDRD9, MRC1, SPATS1, CASR,
IL5, FAM47C, CFTR, TLR1, MGARP, HSD17B3, GSDMD, KIT, HRH1, ADM2, CABYR, TMPRSS4, ODF1, CFAP44, HRH4, TSSK2, CT47A4, SPACA5B, GP2, SEMG2, STAT1, IFIH1, IL9, CD274, SELL,
SPATA16, TMCO2, GDNF, TAF7L, DEFB103B, OAS1, ITGAE, ZZZ3, DNAH6, SYCP1, BRCA1, DHDH, TMCO5A, ALPP
